E2F2 (E2F transcription factor 2)
Homo sapiens, ChEA3 tissue library, circulatory

Content: genes co-expressed with the factor in samples of this tissue

Co-expressed genes (300):
WDR62, AUNIP, KIF2C, MYBL2, SLC48A1, CDT1, E2F1, TP73, POU5F1, PIMREG, USP43, RECQL4, PKMYT1, TERT, PAX2, ZBED10P, UGT2B7, CSPG5, MANEAL, MNX1, ZIC2, ORC1, RHEBL1, LSR, LRRN4,
LARGE2, PHF21B, HNF1B, TRAIP, NEUROG2, CDCA5, SPINT2, CDC42BPG, TRIP13, S100A2, ADGRB1, KRT8, FBXO2, RASGEF1C, CD70, CAPSL, NELFCD, NOTUM, SEPTIN14P12, UBE2C, APOBEC3B, KIAA0319, ARHGEF16, C1QL1, RPS6KA1,
TINAG, CA10, FAM81A, HENMT1, C1QL4, TK1, PRSS22, CDCA8, CHAF1B, MT1JP, RP11-501C14.7, LRTM2, AP1M2, VSTM1, KREMEN2, RAB19, MCIDAS, MAD2L2, NETO1, RBM11, ENO1, ZBED2, SUV39H1, MCM7, GPRIN1,
GALNT14, KCTD14, CAMSAP3, PDZK1IP1, IFNLR1, NBEAP3, CDC20, PCNA, HMSD, MT1E, IL22RA1, H2AB3, CTSV, BRSK2, CATSPERQ, RARRES2P6, CATSPERZ, LY6K, UBE2S, PDZD4, CYP4F29P, NCOR1P1, TMEM52, NCAPH2, MAPK8IP2,
FAM241B, INSM2, SPATA33, PKP3, TROAP, CLPSL2, KIRREL2, RP11-22B23.1, SNRPB, RANBP1, RFC2, BEGAIN, CDK5RAP1, AURKB, DDX11, PLK1, GPRC5D, POLE, GJB3, H2AX, PSMC3IP, BCL2L12, UCN2, COCH, ZWINT,
GINS2, STRA13, LHX1, TOMM40, TRIM7, PAQR4, FANCA, CDC45, HOXD11, NMD3P1, LA16C-60H5.7, SLCO4A1, CDRT15P10, DDX27, HOXC13, ACTR5, CLDN9, RP4-800M22.1, GPR3, SYP, DISP3, H2AB2, BRD9, RIPK4, NUDT1,
OTX1, RBFA, SHMT1, TONSL, CNFN, KLHDC4, MND1, KHDC1L, XK, RTN4R, KISS1R, PROC, CITED4, AC016292.3, CCNO, CDCA3, KRT32, WRAP53, C19orf33, GRIN2C, ASPNAT, SKA1, DLX1, WFDC2, AC007325.4,
HMGB2P1, DNAI1, BAIAP2L1, SACK1B, ORC6, NRG2, ADM5, PQBP1, HUS1B, KIF4A, RIPPLY2, ACAA2, PSMG3, FAHD2B, GREP1, DUSP9, NUP85, TRIML1, MT2A, EPHA6, PRR5-ARHGAP8, CENPM, RAP1GAP, SFN, RIMS3,
ATP5MC1P4, ESPL1, GAD1, MTFR2, HSD17B10, CENPH, MCM5, MCM3, FBXL16, CCT5, DBNDD2, RUMY2, GRB7, SYT8, LBX1, PSRC1, CCNE1, MATN4, SLC29A2, HES6, HJURP, RP13-726E6.2, PAFAH1B3, DDX12P, CHTOP,
PLEKHG4B, NMU, ATAD3B, PRIM1, TUBB8P7, HMCES, RHOV, SPDEF, CYC1, CHMP1A, TMEM89, KRT16, ALYREF, TIMM50, LLGL2, SPMAP2, TIMELESS, CIB2, CDC25C, EBP, POC1A, TUBA1C, LIG1, AURKA, ITPKA,
TUBB8B, TSEN54, SFMBT1, PLS1, CDKN3, NUP210, DMKN, RHOF, LRRC61, TIMM17B, CFAP73, GSS, PRKCZ, NASP, CLDN1, CRYBG2, TGM4, TPX2, AKR7A3, FOXRED1, SSTR5, SACK1D, RRP1, DRC10, CLPTM1L,
NSUN5, F8A1, MVD, ELFN1, PLP2, RP1-34B20.4, ADRM1, OVOL2, TEDC2, HOXC9, DNAJC9, NCAPG2, WWOX, MRTO4, IRX2-DT, MST1R, CTNNBL1, COL26A1, NOP56, CDC6, FAM25A, SMIM45, ACY3, ZNF593, TIGD3
